Pathway: Cell junction organization
Species: Rattus norvegicus
Database: Reactome, Enrichment Map gene sets
Identifier: 10185289
Note: members projected from human orthologs

Genes (175):
Zeb1, Tesk1, H2bc1, Psmd14, Hist1h2bc, Itgb1, Sdk1, Pard6a, Tmem258b, ENSRNOG00000066901, Ostc, Pard6g, Zmym2, Pard3, Vasp, Psma1, Cadm1, Mtbp, Ctsb, Ubc, Cadm3, Psmc6, Ganab, H2ab2, Psmd7,
Ctbp2, Zeb2, Mdm2, Dad1, Afdn, Kdm1a, Ctnnb1, Fblim1, Fermt2, Psma3, Psmd12, Dnttip1, Cd151, H2ax, Psmd8, Sec11a, Flna, Eps15, Cdh10, Furin, Psmb7, Parvb, F11r, Cdh5, Cdh6,
Psmb6l1, Pip5k1c, Psma5, Arhgef6, Adam33, Ezh2, Psma2, H2bc12, Plec, Psmd1, Csnk2b, Kmt5a, Nectin4, Psmd11, Itga6, Lims2, Cdh13, Psmb3, Ddost, Eed, Vcl, Cdh11, Megf6, Pvr, H2aj,
H2ac10, Psmb4, Smarca4, Ubb, H2az2, Spcs1, Rpn1, Csnk2a1, Sirt1, Cdh15, ENSRNOG00000062927, Psmb1, Psmc1, Psmd13, Psmd6, Cdh18, Pxn, Cbll1, Pomt1, Hist1h2bo, Csnk2a2, Suz12, Rbbp7, Ost4, H2bc27,
Pcsk7, Ctbp1, Cadm2, Angptl4, Psmc4, Cdh8, Ilk, Psmc2, Sec11c, Psmb6, Psma4, Rpn2, Spcs3, Flnc, Hist1h2bq, H2ac4, H4c1, Banp, Col17a1, Mphosph8, Spcs2, Lims1, Sp1, Pomt2, H3f3b,
Nectin3, Ang2, Stt3a, Rsu1, Arhgap32, Hdac2, Pcsk6, Itgb4, Canx, Mogs, Cts7l2, Psmc5, Ctnnd1, Cdh24, Cdh2, H3c15, Psma6, Nectin1, Rps27a, Cdh17, Psmb2, Cdh9, Ctss, Psma7, Psmd3,
Tle1, Cdh1, H2ac18, Cdh7, Amot, Parva, Dst, Prkci, Cdh12, Psmc3, Sdk2, Adam19, Psmd2, Hdac1, Twist1, Pard6b, Ubbl1, Jup, Nectin2, Prkcsh, Psmb5, Cdh3, Actn1, Adrm1, Dnm2
